# ZMAT4 (zinc finger matrin-type 4)

Organism: Homo sapiens
Source: ChEA3 tissue library, urinary
Content: genes co-expressed with the factor in samples of this tissue

Co-expressed genes (300):
SELENOV, RCOR2, GLT1D1, JPH4, RPS27P25, CDH24, INPP5F, COL9A2, COPG2, MMP23B, SALL4, C20orf96, REC8, SHISA8, ECEL1, DISP3, PLPPR3, SHD, TMEM132D, DPP10, HOXC6, MAGED4B, BNIP3P9, COL9A1, SINHCAF,
SNTG2, ARHGAP33, MTA3, TRPM5, COL13A1, NKAIN1, HOXC8, B4GALNT4, PHC1, COL26A1, ST8SIA2, UNCX, HOXC5, GPC2, HAPLN4, FBN3, IGDCC3, KCNN1, NASP, NNAT, EYA1, ELAVL4, SALL2, DGKK, COL2A1,
PIANP, SIX2, TRDN, C1QTNF4, LRRN1, HOXC9, SCG5, HOXD9, TRIM71, ETV4, VASH2, MIB2, AKAP8L, MSI1, PSIP1, CCDC154, DMRT3, ZSCAN1, SLC7A3, PABPN1, TMSB15A, MEOX1, PAX2, TCF7L1, SLIT1,
BRINP1, CA11, RP11-213G2.5, MEX3A, CNTFR, HOXB5, DPPA4, PRRT2, PLEKHG4B, LPAR2, ROR2, SPSB4, TGIF2, RPL39L, OR51A7, BMPER, PCBP4, HNRNPA1, H2BW2, CRIPTO, OR52R1, CRIPTOP7, TERF1, HCN4, RP11-57G22.1,
ZC4H2, C2CD4C, PDZD4, PDYN, CNMD, KCNE5, CHRNA7, BGLAP, GPR173, TEAD2, SCX, ANO8, SOBP, VRTN, BRSK1, RP11-261B23.2, RPS26P11, L1TD1, CENPVL1, RP11-141O19.1, MYL7, CRYGEP, GRID2, UCMA, LYPD1,
GUCA1A, ZNF423, RP11-579O24.1, ZSCAN10, RPS15AP6, SEPTIN3, LIN28A, IP6K2, CASP9, CACNG7, UBE2I, CDH15, ZFP42, NANOGP8, PHF21B, CHRNA9, AMPH, NLGN4X, RP11-524C21.1, POU5F1, SEPHS1, HSP90AB1, CCDC74B, CITED1, CRABP1,
PRSS50, KNDC1, DKKL1, USP44, TMEM100, CTPS2, HOXD10, FTH1P6, YPEL1, SIX5, AASS, CYP2A13, CHN1, DPPA5, EFS, COL11A2, CFAP95, HES3, CATSPER4, TSPOAP1, WASF3, PCDH15, ADGRG2, HOXA5, RP13-395E19.4,
ABCC8, PMEL, C1orf94, RP11-640N20.6, GAL3ST3, RP11-277E18.2, FGFBP3, RP5-1155K23.4, GABBR1, RTF1, LRAT, SYNGAP1, GABRA5, RND2, ITGA8, ATAT1, RIT2, AUTS2, FAM131B, NUP58P1, STMN1, IGSF1, FZD7, MDK, DNMT3B,
CCDC136, RP11-359E7.3, GAPDHP66, HOXC4, PCYT1B, GYG2, UBALD1, UNC5C, CCDC63, FGF17, VANGL2, C19orf84, PTOV1, NAP1L3, GRPR, SOX2, CALN1, C13orf42, SMARCD1, PAK1, NKAIN3, CHRNA1, CECR2, SSBP3, GTF2IRD1,
GET1P1, STOX2, AGER, ELOBP4, DPYSL4, CHRND, CHD7, SEPTIN6, KCNH2, ZNF385C, BEX1, MMP26, TUNAR, PROKR1, VN1R46P, TNFRSF25, LHFPL1, AC139712.2, OPTC, CD200, GNB3, RHPN1, PTMS, CPNE9, RP11-261B23.1,
MATCAP1, ETV5, KHDC3L, APELA, HOXA4, IZUMO4, ATXN7L2, MRPS21P7, MEF2B, LRRK1, EFNB3, UPF3A, RAB34, CTD-2521M24.13, ZNF738, PNPLA5, PLA2G4B, CCNB1IP1, MSANTD3-TMEFF1, TRIM45, PRR36, LARP7, CDH20, NR2F1, NOVA1,
THOC6, MFAP2, CACNB1, KDM2B, RSPO4, TTF1, PRSS46P, OR6V1, IGF2BP2, MXD3, OR51A3P, HLA-DPA3, GPR176, NPIPA5, HEXD, SYT6, TTC28, RRP7BP, DLG4, ANOS1, TMEM221, NLN, TRABD2B, SYNDIG1L, SRF
